# cellular response to reactive oxygen species

Organism: Sus scrofa
Source: Gene Ontology annotations
Aspect: biological process
Evidence codes: IEA electronic annotation; ISS sequence or structural similarity

Any process that results in a change in state or activity of a cell (in terms of movement, secretion, enzyme production, gene expression, etc.) as a result of a reactive oxygen species stimulus. Reactive oxygen species include singlet oxygen, superoxide, and oxygen free radicals.

Genes annotated directly (3):
- AMBP (alpha-1-microglobulin/bikunin precursor): involved in, ISS
- MT3 (metallothionein 3): involved in, ISS
- ROMO1 (reactive oxygen species modulator 1): involved in, IEA; ISS

Genes annotated directly: involved in, IEA (13):
- ATM (ATM serine/threonine kinase)
- PDK2 (pyruvate dehydrogenase kinase 2)
- GPR37L1 (G protein-coupled receptor 37 like 1)
- PEX12 (peroxisomal biogenesis factor 12)
- SRC (SRC proto-oncogene, non-receptor tyrosine kinase)
- GPR37 (G protein-coupled receptor 37)
- ERCC6L2 (ERCC excision repair 6 like 2)
- LRRK2 (leucine rich repeat kinase 2)
- FER (FER tyrosine kinase)
- TET1 (tet methylcytosine dioxygenase 1)
- PRDX5 (peroxiredoxin 5)
- MMP3 (matrix metallopeptidase 3)
- CRYGD

Further genes annotated to more specific terms (36):
- PRDX2 (peroxiredoxin 2)
- RELA (RELA proto-oncogene, NF-kB subunit)
- HDAC6 (histone deacetylase 6)
- TNFAIP3 (TNF alpha induced protein 3)
- CYP1B1 (cytochrome P450 family 1 subfamily B member 1)
- CAT (catalase)
- ADPRS (ADP-ribosylserine hydrolase)
- SOD2 (superoxide dismutase 2)
- MAP3K5 (mitogen-activated protein kinase kinase kinase 5)
- SOD3 (superoxide dismutase 3)
- RIPK3 (receptor interacting serine/threonine kinase 3)
- OSER1 (oxidative stress responsive serine rich 1)
- ANKZF1 (ankyrin repeat and zinc finger peptidyl tRNA hydrolase 1)
- TRPM2 (transient receptor potential cation channel subfamily M member 2)
- CCS (copper chaperone for superoxide dismutase)
- PJVK (pejvakin)
- NET1 (neuroepithelial cell transforming 1)
- TRPA1 (transient receptor potential cation channel subfamily A member 1)
- FABP1 (fatty acid binding protein 1)
- ZNF580 (zinc finger protein 580)
- PPEF2 (protein phosphatase with EF-hand domain 2)
- SETX (senataxin)
- EDN1 (endothelin 1)
- AQP1 (aquaporin 1)
- MAPK13 (mitogen-activated protein kinase 13)
- ABL1 (ABL proto-oncogene 1, non-receptor tyrosine kinase)
- NFE2L2 (NFE2 like bZIP transcription factor 2)
- CYGB (cytoglobin)
- PPIF (peptidylprolyl isomerase F)
- APOA4 (apolipoprotein A4)
- IL6 (interleukin 6)
- SOD1 (superoxide dismutase 1)
- PDCD10 (programmed cell death 10)
- MB (myoglobin)
- RIPK1 (receptor interacting serine/threonine kinase 1)
- FXN (frataxin)

Identifier: GO:0034614
Synonyms: cellular response to active oxygen species; cellular response to AOS; cellular response to reactive oxidative species; cellular response to reactive oxygen intermediate; cellular response to ROI; cellular response to ROS
Parent terms: is a response to reactive oxygen species; is a cellular response to oxidative stress; is a cellular response to oxygen-containing compound
Child terms with annotated genes: cellular response to hydrogen peroxide (25); cellular response to oxygen radical (10); programmed cell death in response to reactive oxygen species (2)
